Organism: Homo sapiens
Source: ChEA3 tissue library, pancreas
Content: genes co-expressed with the factor in samples of this tissue

Co-expressed genes (300):
OR5H1, RP11-618N24.1, MICC, PSMC1P7, AC140725.8, HMGB1P19, RP11-341A22.1, DEFB106A, RP11-17M15.4, IGKV3-31, RP11-164H5.1, RP11-492M19.3, SNRPEP8, CXorf65, RP11-656A10.1, RP11-307E17.11, RP11-361F19.1, RP11-758N13.3, RP6-166C19.14, SUDS3P1, RP3-405J10.2, IGHVIII-13-1, AC004074.4, HMGB1P3, PSMC1P2,
OR5AP1P, AC008984.5, RP11-1360M22.10, CTD-2613O8.1, FAM133CP, OR11K2P, RP11-731D1.3, RP11-16P20.2, FAM204BP, RP11-47I22.4, OR10A4, IGHVIII-2-1, RP11-631M6.2, HSP90AB4P, GUSBP10, AHCYP3, AC008565.1, PDCL3P6, UPF3AP3, DUXAP6, PSMC1P9, RP11-618M23.1, TRIM60P13, UGT2A1, OFD1P12Y,
RP11-471J7.1, TBC1D3G, STK3, NSRP1P1, RP11-103C3.2, EIF2S2P2, AC114973.1, RP11-401L13.4, RP11-812E19.14, FOXH1, AC103563.2, HMGB1P24, RP11-1217F2.18, RP5-998G20.1, RP11-161H23.10, EFCAB3, EIF2S2P3, THAP12P7, RP11-561G1.3, AC006042.8, NIPA2P2, C4orf17, FRG1GP, OR10AF1P, MATN1,
OR6K2, CD163, RP11-536C10.3, SLC38A6, SMUG1P1, AC026150.6, OR2J1, HMGB1P25, MTCYBP8, RP11-400G3.3, FER1L6, RP11-560B16.5, CEND1P1, RP11-25C15.1, IGKV2-18, FRG1DP, CDC42EP5, SPP2, GOLGA6L10, FTH1P9, RP11-404J24.1, RP11-83A24.1, POLR3DP1, CCDC150P1, GABRA3,
FABP7P2, RP11-221H10.1, RP11-255B23.1, RP11-102M11.1, RP11-1299A16.1, RP11-129I12.3, IGHEP2, OR7E126P, OR2T4, GOLGA6L3P, MTATP6P2, RP6-29D12.2, TBC1D32, CTD-2179L22.1, RP11-1H8.6, RP11-89B16.2, OR11J2P, OR2T1, NDUFS5P4, EEF1DP3, PRAMEF10, AC138645.2, PGM5P2, SPINK9, OR51A2,
NCAPGP1, HMGN1P15, KB-288A10.17, AC005357.1, RP11-502F1.2, NME7, OFD1P15Y, CCDC90B, RP11-434D2.9, RBM11P1, RP11-242C24.3, CTD-2335L22.6, MRPS35P2, S100A7P3, RP11-497J7.4, RARRES2P9, RP11-404F10.5, AC092601.1, RBM22P7, RP11-173M1.3, NBPF19, HMGN1P8, KLK12, CUX2P1, RP11-291O7.1,
KIF16B, FRG1HP, PHKBP2, CDCA4P4, RP11-196I18.2, DDX50P1, AC010154.2, RP11-12K11.1, RP5-824H1.1, RBMY2KP, MAB21L3, RP11-421B23.2, OR2T7, RP11-284L19.1, AC114755.2, CTAGE3P, OR11H2, RP11-313I2.6, PACRGL, RP11-736G13.2, AC009892.5, RPL36P1, RP11-473E1.1, OR9L1P, ATE1OSP,
RP11-736K12.1, RP11-468N14.11, LL22NC03-84E4.11, LL0XNC01-220B11.1, OR8H3, AC005351.1, AC007967.4, HMGB1P21, RP11-23A22.1, RP11-432M8.14, PTMAP1, PCNPP2, AC008984.6, RP13-526J3.1, TOMM22P4, CTD-2272G21.1, RSPH6A, GLRA2, RP3-437C15.2, KB-1433G4.1, ARGLU1, RFPL4AP7, GS1-388B5.8, ZNF886P, RP4-710L4.2,
OR2G3, OR10G2, RP1-76C18.1, AC004062.2, EPPIN, IGLVI-63, WFDC11, AC073052.1, MSGN1, NBPF12, STK31, VN1R70P, RPGR, AC006499.5, RP11-57K17.1, RNF138P2, OR5H7P, CFL1P8, DYNC2I1, CTD-2262B20.1, GOLGA6L9, OR5BR1P, RP9P, OR4C13, RP11-632K21.6,
RPS3AP23, TRIM22, RP11-79J24.1, HOXC9, RPS14P4, RPS3AP39, B4GALNT2P1, PERM1, RP1-142F18.2, RP11-763B22.11, TRBV5-6, RP5-1041C10.3, AC009120.3, OR5F2P, ZNF736, NDP, VN1R31P, HYAL4, RP11-749H20.3, GNPATP, POU2F3, RP11-84O12.3, OR7E160P, OR5M12P, AC018880.1,
SLFN12L, GRAMD4P3, INTU, RP11-1152B5.1, MTCO2P33, ABC13-47488600E17.1, ZNF471, FTLP14, ELOCP23, CTD-2110K23.1, RP11-162G10.1, GOLGA6L5P, HLA-V, RP11-434D2.8, AC009961.5, MS4A12, ZRSR2P1, LYZL1, RP11-107P7.1, FAM228B, PPATP2, TUBB4BP4, POTEA, OR2G6, AC027124.2,
RPL5P4, SMCP, OR9G9, AP000567.27, OR14C36, RP1-274L7.3, RP3-391O22.3, RP4-801G22.2, FRG1BP, RP11-521C20.1, RGS17P1, SNX2P2, RP11-497J7.1, ERCC5, AP002962.1, RP11-81A1.8, GOT2P1, KRT18P61, PLEKHA4, RP11-30H9.1, ZNF619P1, CCDC82, RP5-1125M8.3, CIBAR2, PHB1P19

Transcription factor: ZNF536 (zinc finger protein 536)
